Organism: Danio rerio
Source: FishEnrichr library GO Biological Process 2018
Set type: genes annotated to a Gene Ontology biological process

Genes (16):
- ift54 (intraflagellar transport 54)
- mapre3a (microtubule-associated protein, RP/EB family, member 3a)
- clasp2 (cytoplasmic linker associated protein 2)
- mapre2 (microtubule-associated protein, RP/EB family, member 2)
- map1sa (microtubule-associated protein 1Sa)
- map1ab (microtubule-associated protein 1Ab)
- ska1 (spindle and kinetochore associated complex subunit 1)
- mapre1b (microtubule-associated protein, RP/EB family, member 1b)
- ska2 (spindle and kinetochore associated complex subunit 2)
- mapre3b (microtubule-associated protein, RP/EB family, member 3b)
- map1sb (microtubule-associated protein 1Sb)
- map1aa (microtubule-associated protein 1Aa)
- ska3 (spindle and kinetochore associated complex subunit 3)
- map1b (microtubule-associated protein 1B)
- mapre1a (microtubule-associated protein, RP/EB family, member 1a)
- camsap1b (calmodulin regulated spectrin associated protein 1b)

Set: regulation of microtubule polymerization or depolymerization (GO:0031110)
